# optic atrophy 12

Organism: Rattus norvegicus
Source: Rat Genome Database disease ontology annotations
Evidence codes: ISO sequence orthology

An optic atrophy that is characterized by slowly progressive visual impairment with onset usually in the first decade and that has material basis in heterozygous mutation in the AFG3L2 gene on chromosome 18p11.

Genes annotated directly (3):
- Vwde (von Willebrand factor D and EGF domains): ISO from ClinVar PMID:25741868
- Cdk19 (cyclin-dependent kinase 19): ISO from ClinVar PMID:25741868
- Afg3l2 (AFG3 like matrix AAA peptidase subunit 2): ISO from OMIM; ISO from ClinVar PMID:25741868

Identifier: DOID:0080840
Synonyms: OPA12
Parent terms: is a autosomal dominant disease; is a Hereditary Optic Atrophies
